Set: MES-SA
Species: Homo sapiens
Database: Harmonizome dataset COSMIC Cell Line Gene CNV Profiles
Description: disease: uterine sarcoma (Cell Line Ontology, CLO_0007677)
Set type: cell line
Association: gene-cell line associations by copy number variation of gene across cell lines
Measurement: copy number variation by microarray

Low copy number (1):
- DMD (dystrophin)
